# skeletal muscle cancer cell

Organism: Homo sapiens
Source: Harmonizome dataset TISSUES Curated Tissue Protein Expression Evidence Scores
Set type: tissue
Association: protein-tissue associations by integrating evidence from manual literature curation
Measurement: association by literature curation

Genes (159):
CALM3, RADX, ZNF695, TXN2, RBMX, ZFYVE28, PRRT3, CCT7, DNAJC2, NFATC4, FAM13A, LAMC2, SSX3, SLC44A1, RBM4, NGRN, SLC25A25, ITM2C, LARP6, GPR162, CD47, KTN1, HESX1, CDC123, TTN,
TPR, CNOT1, NGEF, SH3D19, LIN7C, IGFBP5, SS18, POM121, CDH11, ATAD3B, B4GALT2, STRBP, ZNF628, BBS9, ANXA2, CCL8, ATP6V1G2, ACOT12, POM121C, RAPH1, XYLT2, ARSJ, SCARB1, PRMT2, HNRNPC,
SSX1, PKM, SYTL3, ARHGAP1, RNF41, VIM, ARHGAP24, SP7, PTK2, CYB5D2, NTRK1, SSX2, FOXO3, NR3C1, P3H2, CNMD, TMEM91, FOXO1, GALNT16, STC1, MKLN1, UCK2, IGFBP6, APOBEC1, PXDN,
GPSM1, QSOX1, TGS1, TPM3, MCM3, ZBED8, PSMD2, MCTS1, MMP9, TGIF1, NR1H2, SPDL1, RAP1B, TCEA3, FSD1, STC2, ZNF12, HOXB5, HSPG2, TMEM119, NEDD8, PRPS2, RPP30, TSPAN31, PPP2R3C,
AJAP1, HAUS3, SERPINB4, USP6, DKK1, MDM2, ALPL, SERPINB6, CALM1, TGM3, ZNF429, NRAS, CCT8, ELOVL5, AARS1, ETFA, PDCD6IP, HELQ, YIPF2, COL19A1, UBR7, SH3BGR, PISD, ETAA1, GJC2,
RB1CC1, MCL1, FOXF1, SERPINB3, SFRP4, SSX2B, RBM14, DDX24, ZNF211, RBMXL1, ACTR1A, TRIM5, BCL2L2, VEGFB, CXCL6, FOXD4, CCDC80, CALM2, GOSR2, NPTX1, ATP5F1C, RILPL1, IGFBP4, GDF15, ALKBH1,
CDCA2, DEPDC1, PAMR1, HDLBP, CCL7, XPO5, PDZD11, SCYL2, NEUROD1
